Organism: Homo sapiens
Source: ChEA3 tissue library, lymphatic
Content: genes co-expressed with the factor in samples of this tissue

Co-expressed genes (300):
HDAC4, EDEM1, GRAP2, NR2C2, MSL2, PLCL1, RBM33, ASB1, TRBV12-3, ZZEF1, STAT5B, PTP4A2, RAG1, BCL11B, CD1E, ETS1, FAM78A, CD4, BHLHE23, CHST11, SEMA4D, PI4KA, ADORA2A, CD1B, CERK,
CALN1, TRBV5-6, AP5B1, LYST, GSE1, SLC36A1, TRBV4-2, TRBV6-1, CD8B, THEMIS, TRBV12-4, DCP2, PIKFYVE, TRRAP, CD1A, HES3, SLC35E2B, ARHGEF18, TRBV9, TRBV5-5, TRAV40, ZXDC, BRWD3, CD8B2, GRK2,
MAPK14, STIMATE, CHD1, SMPD3, FAM53B, CCR9, CD8A, MED13L, MAP3K2, TRBV4-3, HDAC7, ARHGAP19, AC125232.1, HTT, RAG2, KHNYN, GFI1, TRBV24OR9-2, ELOVL4, PITPNM2, ABCC1, DDX17, PANK2, CD3G, TRBV10-3,
TRBV12-5, TRBC2, FOXK1, TRBV20-1, ZBTB7A, RACK1, TRAPPC10, SAP30L, UBXN7, MSI2, IL36A, TRBV6-2, TERT, PKD1P5, PAFAH1B1, LDLRAD4, TCF12, CAMK1D, TRBV30, SORL1, SATB1, SMCR8, TRBV13, TCF7, BAZ2A,
ZNF767P, TRBV5-1, TRBV21-1, TRAV18, FBXW2, CHRNA3, TRAV41, PRSS16, OR10R1P, TOP2B, IRS4, ST8SIA2, NSD2, DEFA9P, DCK, CTCF, SH2D7, SSTR3, MSL1, LIG4, TRBV15, NDST2, NR3C1, DNM1P47, CAMK4,
H2AC7, CDK13, SLIT1, PTCRA, HIPK1, KREMEN1, MLLT6, CUX1, ZNF672, HIRA, TFDP2, PXYLP1, PRKCG, ANKRD33B, FOXO4, TRIM25, TRBV25-1, ANAPC1P1, DEFA6, ACSS1, CTC1, TMEM170B, KANSL1L, FOXN1, H2BC21,
TRBV4-1, UST, TRO, UBE4B, SLC7A3, RPL35AP18, NUCB2, CCL25, MARK2, RNF24, EPHB6, TRBV5-4, TRBV8-2, LRRN2, GNPTAB, EPB41, APBB1IP, SOS2, GMIP, MEPCE, FPR2, SETD1B, DDX39B, TRBV6-7, PSMB11,
TRBV19, TBATA, SNRNP200, NPM1P14, TRBV6-3, ZC3H4, USP19, KRT17P2, TTC7A, LY75, TRBV6-8, SEPTIN9, MBTD1, TMEM107, UTP14C, RPL3, TRAV37, UBN1, SCAI, GJB6, SRY, PGPEP1, TENM1, KLC1, E2F2,
SYP, PRPF8, TMC5, SCAND3, ZNF641, TAF8, MTHFR, SSH2, SFPQ, CRIPTOP6, AE000661.36, RP11-514O12.4, IGF1R, C6orf62, OR10T2, GAL3ST4, MDM4, TSHR, UGT3A2, EWSR1, AB019438.66, FSD2, HPS6, MAP1A, RP1-37N7.5,
SMG6, RANBP1, RP11-126O22.8, DCAF8, IKZF1, TRBV8-1, ZDHHC18, ZNRF2, FBRS, DGKE, ZNF496, LEF1, SCAF8, RP11-307I2.1, EPHA1, TATDN2, CSKMT, TRIM65, SBF1, RP11-701H24.9, SULT1B1, STAG3L1, KRT17P1, ARPP21, NLRP6,
FYB1, ZMYM2, SIPA1, KANSL1, SYNGAP1, LITAF, HES7, IGHVII-33-1, RABGGTB, DKC1, PTAR1, CUL3, WDR37, TRBV12-2, RP11-212P7.1, TEP1, TRBV2, PGLYRP1, KLHL2P1, GCA, TRAV32, LMTK2, PRRC2A, GNRHR2, YY1AP1,
IKZF2, TRAV10, EFL1P1, TRBV5-7, GAS7, SETP5, PDSS1, NEUROG1, IGHVIII-25-1, SLC46A2, IGHVII-40-1, C19orf48P, RPL23A, ZBTB44, PPATP2, LRFN1, TRAV2, HNRNPH1, CDC5L, LBH, TRBV6-6, AC004980.7, UBTF, IGHVIII-13-1, CCAR1

Transcription factor: KLF13 (KLF transcription factor 13)
